Organism: Mus musculus
Source: DoRothEA
Confidence scale: A (highest, curated) to E (lowest, predicted from motifs or co-expression)

Confidence C, positive mode of regulation (61):
Abcb1a, Abcb1b, Add3, Areg, Arid5b, Asap2, Atp8b1, Ccnd1, Cd44, Cd9, Cdk6, Cep112, Chn2, Daam1, Ehbp1, Epb41l1, Epb41l2, Epha6, Eri3, Fgd5, Frmd3, Gls, Golim4, Hdac7, Il33,
Lima1, Limch1, Lnx1, Maml2, Mef2c, Naaladl2, Nhsl3, Nol4l, Nr3c2, Nrxn1, Oxr1, Pcdh1, Phactr2, Plcb1, Plekhg1, Pparg, Prkch, Prr5l, Slc25a28, Spred2, Sptbn1, St14, Tbl1xr1, Tead1, Tgif1,
Tmem131, Trio, Trpc6, Trps1, Usp3, Utrn, Vim, Wnt4, Yap1, Zbtb7b, Zfp608

Transcription factor: Tcf4 (transcription factor 4)
